# sister chromatid cohesion

Organism: Danio rerio
Source: FishEnrichr library Phenotype GeneRIF Predicted zscore
Set type: genes predicted for the term from their co-expression with genes already linked to it

Genes (103):
akap12b, apela, arf5, asb11, aspm, aurka, axin1, bmp2b, bms1, brd2a, ccnd1, cdc25b, cdc6, cdh1, cdk2, cdt1, chd7, cnot8, ctcf, ctnna1, cxcr4a, cyp26a1, ddx27, ddx39ab, ddx46,
desi2, dhx16, dkc1, dtl, dvl2, elavl1a, elavl2, etv4, ezh2, fbl, fzd7b, gdf3, gna13b, gspt1l, hcfc1a, hdac1, hells, her5, her7, id1, irag2, kri1, mapk14a, med27, metap2b,
mtrex, mych, nanog, ncapd2, ncaph, nucleolin, nusap1, pak4, pes1, pnn, poc1b, pou5f3, prim1, prmt6, pwp2h, rab8a, rac1a, racgap1, rarab, rbmx, ror2, rrm2, ruvbl1, ruvbl2, ryk,
sae1, sall4, slc43a1a, smad5, smarca4a, smyd5, snai1a, snu13b, snw1, sox11b, sox3, sp1, ssrp1a, stm, tbp, tbx16, tcf3a, tdgf1, tp53, tsen54, ttk, uhrf1, unga, vgll4l, vox,
vrtn, wdr36, wdr43
